GOBP_MONOCARBOXYLIC_ACID_TRANSPORT
Homo sapiens, MSigDB 2026.2.Hs, GO biological process

monocarboxylic acid transport

Exact source: GO:0015718

Members (181):
IL1B, SLC6A8, SLC16A14, ACSL5, SLC16A13, CRABP1, MIF, SLC16A4, CRABP2, FABP7, FABP5, ABCC2, EMB, P2RX4, ABCD2, SLC27A5, APOE, SLC6A11, GOT2, AVPR1B, SLCO1B7, SLC22A2, SLC51B, SLC10A5, CYP4A11,
FIS1, SLC17A5, SLC51A, DRD2, SLC6A12, MPC1L, SLC16A5, ABCD3, LEP, NMB, SLC16A12, CEACAM1, UGT1A3, MFSD2A, SLC16A7, SLC22A11, THRSP, ACE, PLA2G2E, SLC16A1, SLC25A35, PLA2G2C, SLC26A7, PLA2G4A, CPT2,
ABCD1, TSPO2, SLCO1B3, PPARG, SLC6A13, PPARD, PLA2G2F, SLC16A6, ABCC11, SLC25A20, PLA2G1B, TNF, NCOA1, SLC27A6, SLC22A7, REPIN1, SLCO1B1, ABCD4, ATP8B1, SLC5A12, MPC1, ACSL4, PPARA, PLA2G12A, SLC10A3,
PLA2G10, SLC27A4, SLC44A4, NCOA2, NOS2, SLCO1C1, EPRS1, DRD3, PLA2G2D, SLC22A13, PLA2G2A, PMP2, SLC27A2, EDN1, SLC26A6, CD36, ABCC4, SLC22A8, SLC10A1, PROCA1, CPT1A, SLC44A5, RXRA, NHERF1, TNFRSF11A,
AKT1, SLC10A4, PLA2G5, SLCO4A1, FABP12, SLC16A11, SLC22A9, FABP2, SLC2A1, NMUR2, RBP2, AKR1C1, FABP6, CPT1B, AKR1C4, FABP3, SLC27A1, CYP4F2, CASR, FABP5P3, NTSR1, IRS2, RPS6KB1, SLC22A6, DRD4,
CLDN2, ABCC3, LYPLA1, SLC16A8, MPC2, SYK, SLC5A8, ACACB, SLC16A3, ABCB11, FABP4, RBP1, SLC22A1, SLC5A6, SLCO2A1, SLC43A3, FABP9, SLC10A2, SLC16A2, PLA2R1, SLC5A7, SLC25A17, AKT2, SLC16A9, SLCO1A2,
SLCO3A1, SPX, UCP2, PLA2G12B, RBP7, TNFSF11, LYN, ACSL1, FABP1, RBP5, SLCO2B1, OC90, SLC10A6, ACSL3, SLC27A3, MIR33A, SLC44A3, MIP, SLC44A2, NR1H4, BDKRB2, ABCB4, THBS1, PNPLA8, CES1,
STARD5, SLCO1B3-SLCO1B7, SLC44A1, ABCG2, OXT, PLA2G3
